CAMK2A
Homo sapiens, Enrichr library KEA 2015

Set type: substrates of a kinase
Resource: http://amp.pharm.mssm.edu/Enrichr

Genes (90):
ABI1, ADCY3, ALOX5, APOBEC3G, ATP2A2, CACNA1C, CAMK2A, CAMK4, CARD11, CD44, CDKN1B, CEBPB, CFL2, CHAT, CLCN3, CREB1, CREM, CTNNB1, DLG1, EGFR, ERBB2, ESPL1, ETS1, ETS2, FBXO43,
FLNA, GABBR1, GABRB1, GABRB3, GABRG2, GFAP, GFPT1, GJC1, GLO1, GRIA1, GRIN2A, GRIN2B, HRH1, HSF1, IL6ST, ITGB1, ITGB1BP1, ITPKA, KCND2, KIF17, KIF3A, KRT18, KRT8, LRRC7, MAPT,
MCU, MYBPC3, MYOG, NCOR2, NEFL, NLGN1, NOS1, NUMB, OPRM1, PDC, PEA15, PLA2G4A, PLCB3, PLEC, PLN, PPP1R14A, PTK2, PTPRA, QDPR, RCHY1, RRAD, RYR2, SLC6A3, SLC6A4, SLN,
SMAD2, SNCA, SPR, SRF, STMN1, SYN1, SYNGAP1, TCAP, TH, TPH2, VAMP2, VIM, VPS72, WEE2, YWHAB
